Organism: Mus musculus
Source: singleCellBase
Tissue: Muscle

Markers, PMID 32160558 (1):
- Ptn (pleiotrophin)

Cell type: Glial cells, Muscle
Papers: Single-Cell Analysis of the Muscle Stem Cell Hierarchy Identifies Heterotypic Communication Signals Involved in Skeletal Muscle Regeneration
